Gene set: curcumin TTD 00007338
Species: Homo sapiens
Database: Enrichr library DSigDB
Set type: genes related to a drug: targets, kinase assay hits, perturbation signatures and literature links
Resource: http://tanlab.ucdenver.edu/DSigDB/DSigDBv1.0/

Genes (85):
ABHD5, ALDH1A1, ALPL, APLNR, APP, AR, ATG4B, AVPR1A, BAZ2B, CA1, CA12, CA14, CA2, CA4, CA6, CA9, CACNA1H, CBR3, CCR6, CHRM1, CLK3, CRHBP, CRHR2, CSNK1G1, CSNK1G2,
CYP19A1, CYP3A4, DNMT3B, DRD1, DRD2, ESR1, ESR2, GEM, GMNN, GNA15, HCRTR1, HPGD, HSD17B10, HSPB1, IDE, IL1B, KCNH2, KDM4E, MAP4K2, MAPK1, MAPT, MCL1, MCOLN1, MDM2, MDM4,
MMP13, MMP9, MRGPRX1, NFE2L2, NFKB1, NOD2, NOS2, NR3C1, OXTR, PAFAH1B3, PAK4, PIM1, PIM2, PLIN1, PLIN5, PPARG, PTGER2, PTGS1, RAC3, RELA, RIPK2, SLK, STK33, TAAR1, TDP1,
TLR4, TLR9, TNNC1, TNNI3, TNNT2, TRHR, USP1, VDR, XDH, YWHAB
